Organism: Homo sapiens
Source: Enrichr library DisGeNET
Set type: genes associated with a disease
Resource: https://www.disgenet.org

Genes (18):
APCS, APOE, APP, ASPH, CLU, COL18A1, COL4A1, DVL1, EGF, ELN, GFAP, HTRA1, JAG1, LPA, NOTCH1, NOTCH3, RBPJ, SOD1

Gene list: CADASIL Syndrome
